Organism: Mus musculus
Source: Rat Genome Database disease ontology annotations
Evidence codes: IMP mutant phenotype; ISO sequence orthology

Genes annotated directly (61):
- Bdnf (brain derived neurotrophic factor): treatment, ISO PMID:24622829; ISO PMID:32227765
- Grin1 (glutamate receptor, ionotropic, NMDA1 (zeta 1)): ISO PMID:25261450
- Atp5f1a (ATP synthase F1 subunit alpha): ISO PMID:24448401
- Polg (polymerase (DNA directed), gamma): ISO from ClinVar PMID:25741868
- Col4a1 (collagen, type IV, alpha 1): ISO from ClinVar PMID:28492532
- Pon2 (paraoxonase 2): ISO PMID:11803456
- Sncg (synuclein, gamma): ISO PMID:18577885
- Pcnt (pericentrin (kendrin)): ISO from ClinVar PMID:35307828
- Igf1 (insulin-like growth factor 1): ISO PMID:22342912 | severity, ISO PMID:16181175
- Pde9a (phosphodiesterase 9A): treatment, IMP PMID:30916555
- Slc20a2 (solute carrier family 20, member 2): ISO from ClinVar PMID:35307828
- Rpgrip1l (Rpgrip1-like): susceptibility, ISO PMID:22425971
- Prnp (prion protein): ISO from ClinVar PMID:35307828
- Ccm2 (cerebral cavernous malformation 2): ISO from ClinVar PMID:28492532
- Trp53 (transformation related protein 53): ISO PMID:18083315
- Nmnat2 (nicotinamide nucleotide adenylyltransferase 2): ISO from ClinVar PMID:35307828
- Grin2a (glutamate receptor, ionotropic, NMDA2A (epsilon 1)): ISO PMID:25261450; ISO from ClinVar PMID:35307828
- Gpx1 (glutathione peroxidase 1): treatment, ISO PMID:24968700
- Avp (arginine vasopressin): ISO PMID:18925713
- Igf1r (insulin-like growth factor I receptor): ISO PMID:16983186
- Mapt (microtubule-associated protein tau): treatment, ISO PMID:27118553
- Hspa1a (heat shock protein family A (Hsp70) member 1A): ISO PMID:15832029
- Nox1 (NADPH oxidase 1): treatment, ISO PMID:24294978
- Mtor (mechanistic target of rapamycin kinase): ISO PMID:23053837
- Vps13a (vacuolar protein sorting 13A): ISO from ClinVar PMID:35307828
- Dnajc13 (DnaJ heat shock protein family (Hsp40) member C13): ISO from ClinVar PMID:35307828
- Epo (erythropoietin): ISO PMID:17037738
- Grin2b (glutamate receptor, ionotropic, NMDA2B (epsilon 2)): severity, ISO PMID:25261450
- Chmp2b (charged multivesicular body protein 2B): ISO from ClinVar PMID:35307828
- Krit1 (KRIT1, ankyrin repeat containing): ISO from ClinVar PMID:33268848
- Tsc2 (TSC complex subunit 2): ISO from ClinVar PMID:25741868
- Diaph1 (diaphanous related formin 1): ISO from ClinVar PMID:28492532
- Itm2b (integral membrane protein 2B): ISO from ClinVar PMID:33268848
- Tnf (tumor necrosis factor): susceptibility, ISO PMID:11273064
- Rps6 (ribosomal protein S6): treatment, ISO PMID:25767501
- Mmp2 (matrix metallopeptidase 2): ISO PMID:16385583
- Mapk1 (mitogen-activated protein kinase 1): treatment, ISO PMID:24070657
- Tubb2a (tubulin, beta 2A class IIA): ISO from ClinVar PMID:35307828
- Srebf2 (sterol regulatory element binding factor 2): ISO PMID:16082694
- Mthfr (methylenetetrahydrofolate reductase): ISO from ClinVar PMID:35307828
- Ubqln2 (ubiquilin 2): ISO from ClinVar PMID:35307828
- Gsk3b (glycogen synthase kinase 3 beta): treatment, ISO PMID:27118553
- C1rb (complement component 1, r subcomponent B): ISO from ClinVar PMID:35307828
- Cdk5 (cyclin dependent kinase 5): treatment, ISO PMID:27118553
- Il1b (interleukin 1 beta): ISO PMID:16600299
- Smad4 (SMAD family member 4): ISO from ClinVar PMID:28492532
- Thsd1 (thrombospondin, type I, domain 1): ISO from ClinVar PMID:35307828
- Mir143 (microRNA 143): exacerbates, ISO PMID:36459592 | treatment, ISO PMID:36459592
- Sst (somatostatin): ISO PMID:18925713
- Ntrk2 (neurotrophic tyrosine kinase, receptor, type 2): treatment, ISO PMID:32227765
- Fgfr1 (fibroblast growth factor receptor 1): treatment, ISO PMID:22500404
- Eif4e (eukaryotic translation initiation factor 4E): ISO PMID:23053837
- Snca (synuclein, alpha): ISO PMID:18577885; ISO from ClinVar PMID:35307828
- Gclm (glutamate-cysteine ligase, modifier subunit): susceptibility, ISO PMID:17548779
- Htra1 (HtrA serine peptidase 1): ISO from ClinVar PMID:24500651
- Tmem106b (transmembrane protein 106B): ISO from ClinVar PMID:33268848
- Sdhaf1 (succinate dehydrogenase complex assembly factor 1): ISO from CTD PMID:19465911
- Flt1 (FMS-like tyrosine kinase 1): treatment, ISO PMID:22500404
- Colgalt1 (collagen beta(1-O)galactosyltransferase 1): ISO from ClinVar PMID:35307828
- Nefl (neurofilament, light polypeptide): ISO PMID:29391125
- Creb1 (cAMP responsive element binding protein 1): treatment, ISO PMID:27923588

Further genes annotated to more specific terms (6):
- G6pdx (glucose-6-phosphate dehydrogenase X-linked)
- Il2 (interleukin 2)
- Bcl2 (B cell leukemia/lymphoma 2)
- App (amyloid beta precursor protein)
- Notch3 (notch 3)
- Bax (BCL2-associated X protein)

Disease: vascular dementia
A dementia that involves impairments in cognitive function caused by problems in blood vessels that feed the brain.
Identifier: DOID:8725
Synonyms: acute onset vascular dementia; Arteriosclerotic Dementia; arteriosclerotic dementias; Binswanger's Disease; Binswanger's Encephalopathy; Binswanger Disease
Parent terms: is a dementia; is a intracranial arteriosclerosis; is a cerebrovascular disease; is a Leukoencephalopathies
Child terms with annotated genes: CADASIL (2); Multi-Infarct Dementia (5)
